Organism: Homo sapiens
Source: miEAA, NPInter mature

microRNAs (16):
hsa-miR-1283, hsa-miR-150-3p, hsa-miR-16-1-3p, hsa-miR-186-3p, hsa-miR-187-3p, hsa-miR-195-3p, hsa-miR-216a-3p, hsa-miR-302a-3p, hsa-miR-3163, hsa-miR-330-3p, hsa-miR-513b-5p, hsa-miR-562, hsa-miR-575, hsa-miR-592, hsa-miR-597-5p, hsa-miR-96-5p

microRNA set: MOXD1
